Organism: Homo sapiens
Source: ChEA3 tissue library, pancreas
Content: genes co-expressed with the factor in samples of this tissue

Co-expressed genes (300):
NPHP3 KHDC4 TEN1-CDK3 TTC14 TRIM52 AHSA2P TRPV1 WDR27 RP4-800G7.2 DIP2A FAM156A NBPF15 CROCCP3 RP11-252A24.2 RSKR MYO18A SETD4 RP11-949J7.8 SRGAP1 CCDC57 ZNF169 L3MBTL1 NSUN5P1 ZNF789 NBPF8
ZNF767P SDHAP1 S100PBP ENOSF1 COPS7B CCT6A3P NSUN5P2 TARBP1 NFATC2IP NPEPL1 STAG3L5P CCNL2 ECHDC2 MRI1 GTF2IP12 AP000347.2 PRICKLE4 WDR59 SPDYE1 STAG3L2 THBS3 CYP27C1 CSAD ANKZF1 RABL2A
RNF207 VAMP1 ELMOD3 KAT2A ZNF605 AGAP4 ZNF283 CLK2 ZNF337 NAT9 PABPC1L CEP164 CAPRIN2 ZNF83 ZNF621 STK36 SUGP2 ZBTB48 TMCO6 PHKG2 NEIL1 CAPN3 RP3-449O17.1 GABBR1 PHYKPL
HERC2P3 NBR2 AC024560.3 ZNF224 STX4 MRPS25 SLC2A11 ATP6AP1L TRMT10B ZNF234 MUM1 RABL2B MZF1 BMS1P1 PILRB RP11-793H13.10 ACCS CICP14 SH2B1 STAG3L3 JRK ZC3H8 NPIPA1 RP11-927P21.5 WDR45
MSH5 INTS3 D2HGDH ING5 EZH1 GTF2IP20 NRBP2 UNKL ZNF674 POLR2J3 VMP1 WDR83 C2orf68 ZNF587 IKBKB C19orf44 OGT CCDC142 TBCD TAFAZZIN LRIG2 ENGASE SIRT5 SPDYE16 SCNN1D
JMJD7-PLA2G4B SPDYE3 CRYGS APBB3 ATG4B RP4-583P15.15 AC007000.10 CENPT SPDYE5 C8orf44 AFG3L1P TUBA3D PRPF3 PTCD3 DNAAF9 CHKB-CPT1B ABHD1 AGAP5 SPDYE8 TMEM170A ZNF70 STX1B TUBG2 AL354822.1 COX19
LPIN3 DHODH DGKH TNFRSF25 GOLGA8B RDH13 ATG16L2 TMEM198B ZMIZ2 HDAC6 SDHAP2 RP11-33O4.2 TBC1D3L LUC7L ZNF692 PRSS53 CARD19 SLC26A6 ZNF846 LY6G5B WDR73 METTL2B OGG1 SLC6A16 ALKBH6
GATD1 TTLL3 RPL32P3 AP4M1 MRNIP ATAT1 AGAP6 GGA1 WBP1 COQ4 RSRP1 RP11-206L10.2 PROSER3 RP11-392E22.9 TOP3B BTNL9 IFT172 KRI1 CCDC159 MYL5 SEC31B ABCC10 TMEM234 AC024937.6 TRIM66
GS1-393G12.13 SCAND2P TMEM120B FBF1 SIN3B BRICD5 TAF8 DTX2P1 RTEL1-TNFRSF6B SERHL2 RAB11FIP1P1 ACAD10 FCHSD1 DENND6B SPACA6 CCDC14 SPDYE2 RECQL5 MTR FAM227A CDK10 PI4KAP2 RP13-104F24.1 DNASE1 KRT15
PMS2P3 TTC31 SLC27A1 CYP2D6 DFFB LA16C-431H6.6 TCHP RMND5B UVSSA RGL2 IRF3 YJEFN3 MSANTD2 SYT15 MINDY2 FEZ2 ZNF440 QTGAL GIGYF1 LCAT ZNF276 HERC2P9 EGFL8 SNX21 MAPK8IP3
AGER ZNF7 ACBD4 IFITM5 FBXL8 AL590235.1 NPIPA7 MTMR9LP RILPL1 RP11-468E2.4 SLC60A2 PAPLN TSC2 MKNK1 ZNF226 APBA3 DOCK6 STK25 FHIP2B ADCY7 CENATAC IL40 HSD17B1 CPSF1 GGA3
ORC2 PSMG4 METTL17 ENDOV EPOR HERC4 TUBG1P ALS2CL GUSBP2 NRIP2 RP1-283E3.4 NPIPB5 RBM5 CATSPER2 PNPLA7 RP11-274B21.2 RP11-574K11.31 LZTR1 RP11-496H1.1 RP11-619A10.1 CCDC150 SNRNP70 MOK PTCD1 TUBGCP6

Transcription factor: ZNF514 (zinc finger protein 514)
